Phenotype: larval abdominal intersegmental nerve
Species: Drosophila melanogaster
Database: FlyBase phenotype annotations (phenotypic class, or the anatomical structure affected)
Description: Larval intersegmental nerve of a larval abdominal segment. These are only found in segments A1-7, as A8 and A9 do not have separate segmental and intersegmental nerves (Campos-Ortega and Hartenstein, 1997). It has two roots; an anterior root that is formed by neurons of the anteriorly adjacent neuromere, and a posterior root, that is formed by neurons of the same neuromere as the nerve (Campos-Ortega and Hartenstein, 1997). These roots converge and fuse shortly before leaving the ventral nerve cord (Campos-Ortega and Hartenstein, 1997). Proximally it shares a glial sheath with the segmental nerve before branching from it at the ventral edge of the ventral oblique muscles (Campos-Ortega and Hartenstein, 1997). It then runs dorsally, anterior to the segmental nerve (Campos-Ortega and Hartenstein, 1997). It has two ventral motor branches, ISNb and ISNd, which innervate the ventral lateral and ventral oblique muscles, respectively, and a lateral sensory branch that penetrates the lateral transverse muscle fibers to reach the lateral sensory cluster (Campos-Ortega and Hartenstein, 1997). Further dorsally, upon entering the dorsal muscle group, it splits to form an externally directed sensory branch connected to the dorsal sensory cluster, and an internally directed branch which carries efferent axons to the dorsal musculature (Campos-Ortega and Hartenstein, 1997).
Identifier: FBbt:00002319
Synonyms: larval abdominal anterior fascicle; larval abdominal ISN; larval intersegmental nerve of A1-7
Parent terms: is a larval intersegmental nerve; is a larval abdominal nerve; part of larval abdominal segment A1-7
Child terms with annotated genes: larval intersegmental nerve branch ISNb of A1-7 (44); larval intersegmental nerve branch ISNd of A1-7 (2)

Genes whose perturbation gives this phenotype (8):
- lola (longitudinals lacking): lola<5D2> PMID:8050351; lola<2B13> PMID:8050351
- beat-Ia (beaten path Ia): beat-Ia<3> PMID:9425140; beat-Ia<2> PMID:9425140
- side (sidestep): side<unspecified> PMID:11301002
- Sema1a (Semaphorin 1a): Sema1a<unspecified> PMID:14976319
- Pka-R2 (Protein kinase, cAMP-dependent, regulatory subunit type 2): Pka-R2<EP2162> PMID:14976319
- PlexA (Plexin A): PlexA<unspecified> PMID:14976319
- Lim3 (Lim3): Lim3<1> PMID:9892357
- Mical (Molecule interacting with CasL): Mical<unspecified> PMID:14976319

Further genes annotated to more specific terms (42):
- 14-3-3epsilon (14-3-3epsilon)
- Abi (Abelson interacting protein)
- Abl (Abl tyrosine kinase)
- caps (capricious)
- Cdk5alpha (Cdk5 activator-like protein)
- cher (cheerio)
- ckn (caskin)
- DAAM (Dishevelled Associated Activator of Morphogenesis)
- daw (dawdle)
- dpr10 (defective proboscis extension response 10)
- EndoGI (Endonuclease G inhibitor)
- foi (fear-of-intimacy)
- for (foraging)
- frac (faulty attraction)
- Gyc76C (Guanylyl cyclase at 76C)
- haf (hattifattener)
- HGTX (HGTX)
- kermit (kermit)
- Lar (Leukocyte-antigen-related-like)
- LIMK1 (LIM domain kinase 1)
- mir-8 (mir-8 stem loop)
- Mmp1 (Matrix metalloproteinase 1)
- Mmp2 (Matrix metalloproteinase 2)
- Mp (Multiplexin)
- N (Notch)
- NetB (Netrin-B)
- nocte (no circadian temperature entrainment)
- Nrg (Neuroglian)
- NT1 (Neurotrophin 1)
- Oli (Olig family)
- pbl (pebble)
- PlexB (Plexin B)
- repo (reversed polarity)
- RhoGAPp190 (Rho GTPase activating protein p190)
- SCAR (SCAR)
- SelR (Selenoprotein R)
- trio (trio)
- trn (tartan)
- trol (terribly reduced optic lobes)
- tutl (turtle)
- unc-104 (uncoordinated-104)
- vari (varicose)
